Gene set: atp6ap1
Species: Homo sapiens
Database: Harmonizome dataset GeneRIF Biological Term Annotations
Description: ATPase, H+ transporting, lysosomal accessory protein 1. This gene encodes a component of a multisubunit enzyme that mediates acidification of eukaryotic intracellular organelles. Vacuolar ATPase (V-ATPase) is comprised of a cytosolic V1 (site of the ATP catalytic site) and a transmembrane V0 domain. V-ATPase dependent organelle acidification is necessary for such intracellular processes as protein sorting, zymogen activation, and receptor-mediated endocytosis. The encoded protein of this gene may assist in the V-ATPase-mediated acidification of neuroendocrine secretory granules. This protein may also play a role in early development. [provided by RefSeq, Aug 2013] (NCBI Entrez Gene Database, 537)
Set type: biological term
Association: gene-biological term associations from literature-supported statements describing functions of genes
Measurement: association by literature curation

Genes (3):
AP3B1 ATP6AP1 BLOC1S1
